Disease: Leber hereditary optic neuropathy
Species: Rattus norvegicus
Database: Alliance of Genome Resources disease annotations
Description: A maternally linked genetic disorder that presents in mid-life as acute or subacute central vision loss leading to central scotoma and blindness. The disease has been associated with missense mutations in the mtDNA, in genes for Complex I, III, and IV polypeptides, that can act autonomously or in association with each other to cause the disease. (from Online Mendelian Inheritance in Man, http://www.ncbi.nlm.nih.gov/Omim/, MIM#535000 (April 17, 2001))
Identifier: DOID:705
Synonyms: hereditary optic neuroretinopathy; Leber's Hereditary Optic Atrophy; Leber's Hereditary Optic Neuropathy; Leber's optic atrophy; Leber's optic neuropathy; Leber hereditary optic atrophy
Parent terms: is a mitochondrial metabolism disease; is a Hereditary Optic Atrophies
Child terms with annotated genes: Leber plus disease (3)
Evidence codes: IEA electronic annotation

Associated genes (16):
- Apoa4 (apolipoprotein A4): marker via orthology, IEA based on APOA4 (Hsa)
- Ephx1 (epoxide hydrolase 1): implicated via orthology, IEA based on EPHX1 (Hsa)
- mt-Atp6 (ATP synthase 6, mitochondrial): implicated via orthology, IEA based on MT-ATP6 (Hsa); IEA based on ATP6 (Sce), MT-ATP6 (Hsa)
- mt-Nd1 (NADH dehydrogenase 1, mitochondrial): implicated via orthology, IEA based on MT-ND1 (Hsa)
- mt-Nd2 (NADH dehydrogenase 2, mitochondrial): implicated via orthology, IEA based on MT-ND2 (Hsa)
- mt-Nd3 (NADH dehydrogenase 3, mitochondrial): implicated via orthology, IEA based on MT-ND3 (Hsa)
- mt-Nd4 (NADH dehydrogenase 4, mitochondrial): implicated via orthology, IEA based on MT-ND4 (Hsa)
- mt-Nd4l (NADH dehdrogenase 4L, mitochondrial): implicated via orthology, IEA based on MT-ND4L (Hsa)
- mt-Nd5 (NADH dehydrogenase 5, mitochondrial): implicated via orthology, IEA based on MT-ND5 (Hsa)
- mt-Nd6 (NADH dehydrogenase 6, mitochondrial): implicated via orthology, IEA based on MT-ND6 (Hsa), mt-Nd6 (Mmu)
- Parl (presenilin associated, rhomboid-like): implicated via orthology, IEA based on PARL (Hsa)
- Prickle3 (prickle planar cell polarity protein 3): implicated via orthology, IEA based on PRICKLE3 (Hsa)
- Rdh12 (retinol dehydrogenase 12): implicated via orthology, IEA based on RDH12 (Hsa)
- Rpgrip1 (RPGR interacting protein 1): implicated via orthology, IEA based on RPGRIP1 (Hsa)
- Sod2 (superoxide dismutase 2): implicated via orthology, IEA based on SOD2 (Hsa)
- Tp53 (tumor protein p53): implicated via orthology, IEA based on TP53 (Hsa)

Further genes annotated to more specific terms (1):
Mecr
